Legionnaires' disease
Homo sapiens, Enrichr library Jensen DISEASES

Set type: genes associated with a disease
Resource: http://diseases.jensenlab.org/

Genes (19):
- 5S
- ANK2 (ankyrin 2)
- CASP1 (caspase 1)
- FKBP1A (FKBP prolyl isomerase 1A)
- FKBP1C (FKBP prolyl isomerase family member 1C)
- FKBP2 (FKBP prolyl isomerase 2)
- GBF1 (golgi brefeldin A resistant guanine nucleotide exchange factor 1)
- ICMT (isoprenylcysteine carboxyl methyltransferase)
- NLRC4 (NLR family CARD domain containing 4)
- PIK3C2A (phosphatidylinositol-4-phosphate 3-kinase catalytic subunit type 2 alpha)
- PLEKHA3 (pleckstrin homology domain containing A3)
- RAB14 (RAB14, member RAS oncogene family)
- RAB1B (RAB1B, member RAS oncogene family)
- RAB6A (RAB6A, member RAS oncogene family)
- RAN (RAN, member RAS oncogene family)
- RANBP1 (RAN binding protein 1)
- SPATA19 (spermatogenesis associated 19)
- TJAP1 (tight junction associated protein 1)
- VAMP4 (vesicle associated membrane protein 4)
